Disease: Generalized Headache
Species: Homo sapiens
Database: DisGeNET, curated associations
UMLS: C0474366
Class: Sign or Symptom

Associated genes (5):
- CSF3 (colony stimulating factor 3): score 0.30; CTD; 1 papers
- GNRH1 (gonadotropin releasing hormone 1): score 0.30; CTD; 1 papers
- IFNA2 (interferon alpha 2): score 0.30; CTD; 1 papers
- IL6 (interleukin 6): score 0.30; CTD; 1 papers
- OXT (oxytocin/neurophysin I prepropeptide): score 0.30; CTD; 1 papers
